Set: oxygen
Species: Homo sapiens
Database: Harmonizome dataset Phosphosite Textmining Biological Term Annotations
Set type: biological term
Association: protein-biological term associations by occurrence of biological term in abstracts of publications describing phosphosite on protein
Measurement: association by text-mining

Genes (250):
ACACA, ACACB, ACADVL, ACP1, ADAM17, ADD1, AK7, AKAP13, AKT1, AKT1S1, AP2M1, ARHGEF2, ATF2, ATM, ATP1A1, ATXN1, AURKA, BACH2, BAD, BCAR1, BCL10, BCR, BLVRA, BRAF, CAMK2A,
CARM1, CAT, CAV1, CBL, CDC25A, CDC25B, CDC25C, CDK1, CDKN1B, CEACAM3, CFL1, CFLAR, CHEK1, CHEK2, COX4I1, COX5A, CREB1, CRK, CRTC1, CRYAB, CSF2RB, CTNNB1, CTTN, CYBA, CYCS,
DLG4, DPYSL2, EEF2, EGFR, EGLN2, EIF2AK3, EIF2S1, EIF4EBP1, EPAS1, EPB41, ERN1, ESR1, EZR, FHIT, FLT3, FOXO1, FOXO3, FOXO4, FYN, G6PD, GAPDH, GATA4, GATA6, GCH1, GDPD5,
GEM, GJA1, GP1BA, GP1BB, GSK3A, GSK3B, GUCY1B1, H2AX, H2BC3, HDAC4, HDAC5, HIF1A, HMGN1, HSF1, HSPB1, HSPB6, HVCN1, IGF1R, IL9R, INSR, IRS1, JAK2, JUN, JUND, KCND3,
KCNH2, KCNMA1, KDR, KLC2, KRT18, KRT6C, KRT8, KSR1, LCK, LIG3, LIPE, LPO, LTB4R2, MAP2K1, MAP2K2, MAP2K3, MAP2K4, MAP2K6, MAP3K3, MAP3K5, MAPK1, MAPK14, MAPK3, MAPK7, MAPK8,
MAPT, MARCKS, MBP, MCL1, MCM3, MDM2, MSN, MST1R, MT-CO2, MTOR, MYLK2, NBN, NCF1, NCF4, NDUFV2, NEFL, NF1, NFE2L2, NFKBIA, NME1, NOL3, NOS1, NOS3, NOX4, NOX5,
NOXA1, NR4A1, NR4A2, PAH, PARD3, PDC, PDE3B, PDE4D, PDE6G, PDGFRB, PDHA1, PDPK1, PFKFB2, PGAM1, PKM, PLA2G4A, PLN, POLR2A, PPARGC1A, PPP1R12A, PPP1R1B, PPP2CA, PPP2R5D, PRDX1, PRDX2,
PRDX6, PRKAA1, PRKAA2, PRKAB1, PRKACA, PRKCA, PRKCD, PRKCG, PRKCI, PRKCQ, PRKCZ, PRKD1, PRKDC, PRLR, PTEN, PTK2, PTK2B, PTPN3, PTPRA, PXN, RACK1, RAF1, RB1, RDX, RELA,
RGS3, RGS7, RIMS1, RIN1, RPS6, RPS6KA1, RPS6KA5, RPS6KB1, RYR1, S100A9, SCNN1B, SCNN1G, SDHA, SH3BP2, SH3PXD2B, SHC1, SIAH2, SIK2, SNCA, SP1, SPTA1, SQSTM1, SRC, SSH1, STAT1,
STAT3, STAT5A, STAT6, STK11, STMN1, TAGLN, TARDBP, TERT, TFAP2A, TH, TNNI3, TP53, TRPV4, TSC2, TXN, ULK1, VASP, WWTR1, XIAP, YAP1, YES1, YWHAB, YWHAH, YWHAQ, YWHAZ
